ZNF410 (zinc finger protein 410)
Homo sapiens, ChEA3, ARCHS4 co-expression library

Content: the 300 genes whose expression follows the factor's most closely across public RNA-seq samples

Co-expressed genes (300):
SELENOT, GNB1, HNRNPUL2, TMBIM6, PABPN1, H3-3B, TRAV2, DDX5, NDUFV2P1, MAPK1IP1L, MARCHF5, EIF1, MT-ND3, NFE2L1, CLSTN1, MLLT1, DYNLL2, HBP1, PRR12, AP3D1, PBX2, ADGRL1, BZW1P2, YWHAG, CDC42BPB,
PRKACA, NSMAF, ATN1, SELENOK, COQ10B, PEX11B, SRRM2, ZC3H7B, MTA1, SERTAD1, NACC1, SYNGAP1, FBRSL1, BAG6, COPS3, RAE1, LSM14B, SNRNP70, DNAJA1, ZMIZ2, KMO, B2M, CCRL2, PIP5K1C, ZNF358,
MTMR8, SKI, RPL22, TNPO2, DAB2IP, PRRC2A, UBC, OSER1, BTBD2, TNFAIP6, CALM3, TAOK2, ISG20, ACIN1, MT-ND6, ARF3, ATXN7L3, CIC, DNAJB9, TNFAIP8, PRRC2B, MEGF8, MIDN, TMEM259, MINK1,
ANXA7, ZDHHC8, RERE, CDC42SE2, PSMA1, IL36G, GNAI3, CAPNS1, ABT1, PSMA6, APP, GLYR1, DAZAP1, PTPN23, SSBP3, ARHGAP35, GSK3A, CNBP, DAZAP2, CMIP, GTF2B, CXCL8, NLGN2, CHMP4B, RBM4,
U2AF2, DDX4, CARM1, MAPK8IP3, ANKRD11, LYPLA2P3, HNRNPA3, SYS1, KPNB1, DVL1, HNRNPD, MPRIP, UBTF, SDCBP, NCOR2, ATP6V0B, DNAJB2, MT-ATP6, CSNK1G2, ANXA5, TAF9, UPF1, GPBP1, RAB11FIP3, HNRNPUL1,
CYP20A1, ANP32A, ILF2, RHOH, LARP1, SRSF7, YTHDF3, SBDSP1, SLC25A23, SLC6A8, BZW1, EPN1, SCAF1, NELFB, LENG8, DNAJC5, PRKCSH, BCL2L2, SFR1, PTMS, SMARCA4, RNF187, PI4KA, YBX1, SERPINB2,
HDGF, REPIN1, FBXL19, NRIP3, EIF2S1, AP2A2, TAF15, SH2D1A, HSPE1-MOB4, BLOC1S2, SLC71A1, STRN4, RPS8, INPPL1, ZBTB4, KIF1C, INTS1, MTF1, CD48, KBTBD4, FUS, UBE2R2, RNF44, BCL2A1, ULK1,
RPL26, SRSF3, TPI1, SBF1, PLCG1, AGAP1, SREBF2, ADA, PDAP1, CSNK1A1, LZTS2, TIMM17A, UFM1, DDX17, SAMSN1, PELP1, ATP2A2, CNOT9, PCGF2, WIZ, PPP1R12C, RPS24, RPS20, SPTAN1, HNRNPL,
ATP6V1G1, POLE3, DERL2, ZNF598, EIF1AD, SEZ6L2, NECAP2, PSMA3, UBE2L6, NGDN, COPS4, AGPAT1, RETREG3, PPDPF, DUSP18, PSMC1P1, EEF1A1P13, MMADHC, MAP4, MT-CO3, PRELID2P1, ZNF865, IQSEC1, ARHGEF11, CTDNEP1,
ADORA2A, PSMD10, LDHAP4, TAF7, UBE2D3, CLUH, UQCRB, MT-ND1, IGF2BP2, TRIM28, YPEL5, TANK, RPA2, PPP1R9B, MAVS, RPL17, TLE5, TVP23B, CRBN, NFIC, GIT1, TCF3, KMT2D, CACNG7, BASP1,
TRIM8, RPL37A, BUD31, ACAP3, EPB41L1, RRN3P1, RAD23B, CHIC2, CREM, UPP1, PRPF19, ZBTB43, ZNF512B, LRP3, NOP9, PPP3R1, IQSEC2, SRSF6, RBM7, TRAV8-2, ZFAND3, TCF23, MTSS2, SUGP2, LSM12,
NDUFV2, PAIP2, PKD1, TRAF7, CTXN1, CHCHD2P5, SBNO1, TRBV30, PKP4, DDX39A, SLC3A2, RTN4, NFIX, CHD3, KDM5C, CLEC2B, PSMD13, SCRIB, CEP170B, DUSP11, SUPT6H, TADA1, GABPB2, MYO18A, SKP1
